MSX1 (Homo sapiens): relations recorded in MSigDB transcription factor motif sets

MSX1 controls expression of ACTA1; ADAM11; ADAMTSL1; AFF3; AIG1; ARL6IP5; ARMH4; ARX; ASB5; BARHL2; BCAR3; BDNF; BMAL1; BNIP3L; BSPRY; BTBD9; C12orf42; CACNA1H; CALM1; CAP1; CBFA2T2; CBLN2; CBX5; CCDC3; CCKAR.
MSX1 controls expression of CDC14A; CDH5; CDK5; CEP41; CHERP; COL27A1; COL6A3; CRX; DLL1; DLX1; DLX5; DNAJB4; DRD3; EBF2; EHD4; ELAVL2; ELL2; ELMO1; EN1; EOMES; EPHA7; ESRRA; ETV5; EYA1; FAM13B.
MSX1 controls expression of FOXG1; FOXP1; FOXP2; FSCN2; FUT11; GAD1; GNA13; GPR12; GRIN2B; GRK6; GTPBP2; HABP2; HMGN2; HNRNPA1; HOXA11; HOXB4; HOXB7; HOXC4; HOXC6; HOXD3; HSD3B7; IGF2BP3; IL1RAPL1; ING3; INHBA.
MSX1 controls expression of JAK3; KCNAB1; KCNJ2; KCTD5; KDM4A; KIF1B; KIF9; KMT2A; KRT25; KTN1; LHX6; LIMS1; LINC00311; LPXN; MAB21L1; MAB21L2; MACROH2A1; MAML2; MAP2K7; MCTS1; MDGA1; MITF; MORC4; MPPE1; N6AMT1.
MSX1 controls expression of NCDN; NDP; NEUROD6; NKX2-1; NKX2-2; NMU; NOG; NOL4; NPEPL1; NQO2; NR2F1; NR6A1; NT5DC2; NTS; NXF1; PCDH12; PCDHGC3; PDZD2; PHOX2B; PIPOX; PKHD1; PLAC1; PMP22; POSTN; POU2F1.
MSX1 controls expression of POU4F2; PRDM9; RAB2A; RAP2C; RARB; RBFOX1; RREB1; RTN4RL1; RUNX1T1; SALL1; SH3BGRL2; SHOX2; SIK3; SIM1; SKIL; SLC4A2; SLC6A14; SMAD1; SND1; SOX4; SPAG5; SPOCK2; SPRY2; SPTB; STMN4.
MSX1 controls expression of SYTL2; TEX26; THUMPD2; TMEM126B; TMEM59L; TP53; TRERF1; TUT1; UROD; UTP4; VAV1; VCAM1; WBP2NL; WNT6; WRAP53; ZIC1; ZIC4; ZNF532; ZNF770.
MSX1 has its expression controlled by CDC5L; E2F1; ESRRA; ETS2; FOXO4; GATA1; HMGA1; HNF4A; IRF1; IRF2; IRF7; IRF8; ITGAL; LEF1; MAZ; PAX4; PITX2; REL; RELA; SPI1; SRF; STAT1; STAT2; STAT5B; VSX1.
MSX1 has its expression controlled by ZEB1.